Cell type: Emps, Yolk sac
Species: Mus musculus
Database: singleCellBase
Papers: Requisite Chromatin Remodeling for Myeloid and Erythroid Lineage Differentiation from Erythromyeloid Progenitors
Tissue: Yolk sac

Markers, PMID 33207205 (4):
- Cd34 (CD34 antigen)
- cKit
- Itga2b (integrin alpha 2b)
- Spi1 (Spi-1 proto-oncogene)
